Disease: pyelonephritis
Species: Mus musculus
Database: Alliance of Genome Resources disease annotations
Description: Inflammation of the KIDNEY involving the renal parenchyma (the NEPHRONS); KIDNEY PELVIS; and KIDNEY CALICES. It is characterized by ABDOMINAL PAIN; FEVER; NAUSEA; VOMITING; and occasionally DIARRHEA.
Identifier: DOID:11400
Synonyms: Necrotizing Pyelonephritis; Pyelonephritis, Acute Necrotizing
Parent terms: is a interstitial nephritis; is a pyelitis
Child terms with annotated genes: acute pyelonephritis (2)
Evidence codes: IEA electronic annotation

Associated genes (14):
- Calca (calcitonin/calcitonin-related polypeptide, alpha): marker via orthology, IEA based on CALCA (Hsa)
- Ace (angiotensin I converting enzyme): marker via orthology, IEA based on ACE (Hsa)
- Ambp (alpha 1 microglobulin/bikunin precursor): marker via orthology, IEA based on AMBP (Hsa)
- Crp (C-reactive protein, pentraxin-related): marker via orthology, IEA based on Crp (Rno)
- B2m (beta-2 microglobulin): marker via orthology, IEA based on B2m (Rno)
- Retn (resistin): marker via orthology, IEA based on RETN (Hsa)
- Pgf (placental growth factor): marker via orthology, IEA based on PGF (Hsa)
- Cfb (complement factor B): marker via orthology, IEA based on CFB (Hsa)
- Bmp7 (bone morphogenetic protein 7): marker via orthology, IEA based on Bmp7 (Rno)
- Il1rn (interleukin 1 receptor antagonist): marker via orthology, IEA based on IL1RN (Hsa)
- Cxcr1 (C-X-C motif chemokine receptor 1): implicated via orthology, IEA based on CXCR1 (Hsa)
- Tlr1 (toll-like receptor 1): implicated via orthology, IEA based on TLR1 (Hsa)
- Il3 (interleukin 3): marker via orthology, IEA based on Il3 (Rno)
- Cyb5a (cytochrome b5 type A (microsomal)): marker via orthology, IEA based on Cyb5a (Rno)

Further genes annotated to more specific terms (2):
Cxcr2, Rbp4
